Organism: Homo sapiens
Source: ChEA3 tissue library, all tissues
Content: genes co-expressed with the factor in samples of this tissue

Co-expressed genes (300):
TOMM70 HS6ST3 SNX25 HYCC2 TKTL1 RP11-93I21.2 EAF1 RP11-804H8.5 BRWD1 ASAP1 EFCAB7 IQCK FAM120B KIAA1549L ARID4B SKA2 OR6R2P BICD2 PPWD1 RP11-113D6.10 GJD4 ARHGAP19-SLIT1 BCLAF1 RIGI NPM1P47
ZNF695 SEPTIN7P8 BRD7P5 RP3-406A7.1 DAZAP2P1 KBTBD7 UFSP2 RNF2 ACVR2B AP002962.1 BRD7P2 SAMD4A ATP5F1AP7 STRN3 HNRNPKP3 WSB2 ZNF2 LYSMD1 LRRC17 RP11-606M12.1 ANKRD13C LRRFIP2 RP11-52I18.1 TFAP2C TLE1
RP6-218J18.2 RP11-389O22.4 TTC1 ABCA17P AC073610.5 CCNJ RP11-458D21.5 CTPS2 FNIP1 AC006539.2 USP30 RPL7P38 WBP11P1 RRAGD MAN2B2 SRGAP2 RP11-228M15.1 LRRC37A17P HSD17B7 RP11-515E23.1 HSPB9 DICER1 GLCCI1 C6orf136 SPATA31A7
TMTC3 TMOD2 DACH1 THUMPD3 PGK1P2 FADS6 AC007906.1 CBARP RPL7P26 KCNV1 BOD1L1 SMIM43 GPX1P1 RANBP2 B3GNT4 AC240274.1 MEX3D STX12 MRTO4 ZFX ALG10B FAM219A TMEM175 NAP1L1P1 SEPTIN7P9
RPL30P14 DHX36 SIPA1L3 DMC1 H3P16 ARX ZNF177 PPP1CB BRD7 POLE3 AIPL1 RP11-17M15.2 WDR70 RGPD3 NELFCD PCED1A PCMTD1 PRELID3B RAB11FIP2 ARL3 SLC29A4 RPL21P120 NPM1P39 SMARCD3 ANXA8
PIP5KL1 SMG1P7 EYA3 DCUN1D1 WASHC3 SCG5 GYG2P1 CDC14B Z97634.3 GRAMD4P3 PLEKHD1 RPL21P131 HSD17B7P2 GABPB1 ACBD5 TIAL1 ZNF322 LDAF1 FAM86JP CPE FH RP11-435F17.1 FBXL8 ZNF625 RICTOR
LRP2BP ZFAND1 CHD7 KCNN2 ANKRD20A7P RP11-43P5.1 SLC30A8 SETD6 RP1-130L23.1 ANKRD62 SEMA5A EIF3FP3 FRYL TMEM59 RNF157 POU2F3 FZD8 PABPC3 SCGN MEIS2 ATG2B CTF1 SYNE2 RP11-365F18.3 CATSPERG
FAM89B NEUROD1 KIF27 OR4A14P TMPRSS11B CHGB DCDC1 GOLGA1 TUT4 PRKAR2A RP11-358L22.2 RPS24P8 ODF2L SPIN1 RP11-628J14.1 SARM1 TTR NTAQ1 WIPF3 LRTM1 CBX6 ZDHHC2 COL4A6 TUBAP2 TMED4
HERC2 MARCKSL1P2 RPL7P8 CHAF1B FAM219B MIA2 PRORSD1P ARHGAP19 CADPS FXYD2 CIT HLTF PPY SLC26A8 KICS2 PRPF39 ERO1B CALML4 DCAKD CPNE3 DDX12P GARRE1 CDON AC007040.11 UCN3
GGPS1 PSPC1 RIN2 CDC26 QPCT AKR1B15 GCG SOX11 VNN3P FOXN2 THOC2 H4C15 NBPF3 CDKL1 TMEM266 MPI PCSK2 HLA-K PDXP KIAA1210 NBPF1 MINDY2 EFCAB5 IQGAP3 NSD3
GSK3B ABCC8 CTD-2554C21.2 RP11-531F16.3 RP11-24B13.2 SIM1 ZBTB46 RP11-536C10.3 DIABLO FBLN7 SCG3 NBPF15 KCNMB2 CXXC4 TSPYL1 DUSP12 FIRRM TM4SF4 SCGB2A1 EFR3B PALS2 LGSN NBPF20 CBR4 RP11-33B1.1
IPO5P1 CACNA1G SAMD12 PPIAP21 C8orf44 TTC8 TRIM2 PRXL2C PEMT PCDHB13 HDIP1 HMCN2 NKX2-2 PELI3 CSMD2 RIC3 G6PC2 ZNF621 NINL MARVELD2 PLEKHJ1 NIFKP4 GSTO2 RPL7P23 ZNF570

Transcription factor: PAX6 (paired box 6)
